microRNA set: AADN04001058.1
Species: Gallus gallus
Database: miEAA, miRBase Chromosomes precursor

microRNAs (1):
gga-mir-7478
